Organism: Drosophila melanogaster
Source: FlyBase gene groups

Members (6):
Caf1-55, E(z), esc, Jarid2, jing, Su(z)12

Gene group: Polycomb repressive complex 2, jarid2-jing variant (PRC2-JJ)
Identifier: FBgg0001861
Parent terms: subgroup of Chromatin modifying complexes (CHR-MOD-C); subgroup of Polycomb group complexes (PCG-C)
